Organism: Homo sapiens
Source: Gene Ontology annotations
Aspect: biological process
Evidence codes: IDA direct assay

Genes annotated directly (2):
- DNAJA1 (DnaJ heat shock protein family (Hsp40) member A1): involved in, IDA (occurs in macrophage) PMID:14752510
- PARK7 (Parkinsonism associated deglycase): involved in, IDA (occurs in macrophage) PMID:14752510

GO term: negative regulation of nitrosative stress-induced intrinsic apoptotic signaling pathway
Any process that stops, prevents or reduces the frequency, rate or extent of intrinsic apoptotic signaling pathway in response to nitrosative stress.
Identifier: GO:1905259
Synonyms: down regulation of intrinsic apoptotic signaling pathway in response to nitrosative stress; down regulation of nitrosative stress-induced intrinsic apoptotic signaling pathway; down-regulation of intrinsic apoptotic signaling pathway in response to nitrosative stress; down-regulation of nitrosative stress-induced intrinsic apoptotic signaling pathway; downregulation of intrinsic apoptotic signaling pathway in response to nitrosative stress; downregulation of nitrosative stress-induced intrinsic apoptotic signaling pathway
Parent terms: is a regulation of nitrosative stress-induced intrinsic apoptotic signaling pathway; is a negative regulation of intrinsic apoptotic signaling pathway
Regulates: negatively regulates intrinsic apoptotic signaling pathway in response to nitrosative stress
